# positive regulation of microtubule polymerization (GO:0031116)

Organism: Rattus norvegicus
Source: miEAA, GO Annotations indirect mature

microRNAs (11):
- rno-miR-34a-5p
- rno-miR-222-3p
- rno-miR-350
- rno-miR-16-5p
- rno-miR-15b-5p
- rno-miR-290
- rno-miR-221-3p
- rno-miR-124-3p
- rno-miR-195-5p
- rno-miR-214-3p
- rno-miR-181d-3p
